Organism: Candidozyma auris
Source: Gene Ontology annotations
Aspect: cellular component
Evidence codes: IEA electronic annotation

Genes annotated directly (1):
- B9J08_000567: located in, IEA

GO term: mitochondrial crista junction
A tubular structure of relatively uniform size that connects a mitochondrial crista to the mitochondrial inner boundary membrane.
Identifier: GO:0044284
Synonyms: crista junction; cristae junction
Parent terms: is a organelle membrane contact site; part of mitochondrial inner membrane
